Organism: Homo sapiens
Source: MSigDB 2026.2.Hs, Human Phenotype Ontology

Members (5):
CFC1, DNAH9, CIROZ, CIROP, SOX17

Gene list: HP_LEFT_ISOMERISM
Left Isomerism. A type of heterotaxy where some paired structures on opposite sides of the left-right axis of the body are symmetrical mirror images of each other, and have the morphology of the normal left-sided structures. [PMID:21731561]
Exact source: HP:0031854
